Organism: Rattus norvegicus
Source: Gene Ontology annotations
Aspect: biological process
Evidence codes: IBA biological aspect of ancestor; ISO sequence orthology

Genes annotated directly (2):
- Akr1b1 (aldo-keto reductase family 1 member B1): involved in, ISO
- Sord (sorbitol dehydrogenase): involved in, IBA; ISO

GO term: fructose biosynthetic process
The chemical reactions and pathways resulting in the formation of fructose, the ketohexose arabino-2-hexulose.
Identifier: GO:0046370
Synonyms: fructose anabolism; fructose biosynthesis; fructose formation; fructose synthesis
Parent terms: is a fructose metabolic process; is a hexose biosynthetic process
